GO term: intracellular iron ion homeostasis
Species: Macaca mulatta
Database: Gene Ontology annotations
Description: A homeostatic process involved in the maintenance of a steady state level of iron ions within a cell.
Identifier: GO:0006879
Synonyms: cellular iron ion homeostasis
Parent terms: is a intracellular monoatomic cation homeostasis; is a inorganic ion homeostasis
Child terms with annotated genes: iron import into cell (4)
Aspect: biological process
Evidence codes: IBA biological aspect of ancestor; IEA electronic annotation; ISS sequence or structural similarity

Genes annotated directly (8):
- MYC (MYC proto-oncogene, bHLH transcription factor): involved in, IEA; ISS
- CYB561 (cytochrome b561): involved in, IEA; IBA
- FRRS1 (ferric chelate reductase 1): involved in, IBA
- SCARA5 (scavenger receptor class A member 5): involved in, IEA; IBA
- ABCB7 (ATP binding cassette subfamily B member 7): involved in, IEA; IBA
- SLC11A2 (solute carrier family 11 member 2): involved in, IBA
- SOD1 (superoxide dismutase 1): involved in, ISS
- ACO1 (aconitase 1): involved in, IBA

Genes annotated directly: involved in, IEA (39):
A0A5F8AH36, ACVR2B, ATP13A2, ATP6AP1, ATP6V0A2, ATP6V0D1, ATP6V1G1, B2M, BDH2, BMP2, BMP6, CP, EGLN1, FBXL5, FTH1, FTHL17, FTL, FTMT, FXN, GDF2, HEPHL1, HFE, HJV, HMOX1, HPX,
LOC707011, NCOA4, NDFIP1, NUBP1, PICALM, SLC40A1, SMAD1, SMAD5, SMAD9, TF, TFR2, TFRC, VMA12, VMA22

Genes annotated directly: involved in, IBA; IEA (8):
GLRX3, SLC11A1, BOLA2B, IREB2, ISCU, CYB561A3, HAMP, CYBRD1

Further genes annotated to more specific terms (2):
- SLC39A14 (solute carrier family 39 member 14)
- SLC39A8 (solute carrier family 39 member 8)
